mitotic spindle elongation (GO:0000022)
Drosophila melanogaster, FlyEnrichr library GO Biological Process GeneRIF Predicted zscore

Set type: genes predicted for the term from their co-expression with genes already linked to it

Genes (16):
- Iswi (Imitation SWI)
- rod (rough deal)
- Nup154 (Nucleoporin 154kD)
- Spc105R (Spc105-related)
- sti (sticky)
- Sym (Symplekin)
- pav (pavarotti)
- snama (something that sticks like glue)
- Cap-D2 (CAP-D2 condensin subunit)
- BubR1 (Bub1-related kinase)
- cmet (CENP-meta)
- Myb (Myb oncogene-like)
- hyd (hyperplastic discs)
- Klp67A (Kinesin-like protein at 67A)
- scny (scrawny)
- pds5 (precocious dissociation of sisters 5)
